Organism: Homo sapiens
Source: GeneSigDB
Tissue: Lymphoma
Study organism: Human
Platform: affy_Hu6800
Source paper: PMID 17092989, SuppTable11

Genes (33):
CD74, CD79A, CD81, CXCR4, CYBA, DUSP1, EZR, FTLP3, GPX1P1, H1-10, HBA1, HBD, HLA-DMA, HLA-DPA1, HLA-DPB1, HLA-DRA, HLA-DRB1, HLA-F, HSPB1, IFITM3, IGHM, LAPTM5, MME, PRDX1, SOX18,
SRP68, TCF4, TCL1A, TOP2B, TXNIP, U6, VPREB1, ZFP36L2

Signature: Lymphoma_Fogel07_33genes
SuppTable1. The Cluster 1 list of 33 genes
